# ZNF263 (zinc finger protein 263) (part 5 of 5)

Organism: Homo sapiens
Source: TFLink, small- and large-scale evidence

Targets, continued:
SPRY2, SPRY3, SPRY4, SPRYD3, SPRYD4, SPRYD7, SPSB1, SPSB2, SPSB3, SPSB4, SPTAN1, SPTB, SPTBN1, SPTBN2, SPTBN4, SPTBN5, SPTLC2, SPTSSA, SPTSSB, SPTY2D1, SQLE, SQSTM1, SRA1, SRARP, SRBD1,
SRC, SRCAP, SRCIN1, SRD5A1, SRD5A2, SRD5A3, SREBF1, SREBF2, SREK1, SREK1IP1, SRF, SRFBP1, SRGAP1, SRGAP2, SRGAP3, SRI, SRM, SRMS, SRP14, SRP19, SRP54, SRP68, SRP72, SRP9, SRPK1,
SRPK2, SRPK3, SRPRA, SRPRB, SRPX, SRR, SRRD, SRRM1, SRRM2, SRRM3, SRRM5, SRRT, SRSF1, SRSF10, SRSF11, SRSF2, SRSF3, SRSF4, SRSF5, SRSF6, SRSF7, SRSF8, SRSF9, SRXN1, SS18,
SS18L1, SS18L2, SSB, SSBP1, SSBP2, SSBP3, SSBP4, SSC4D, SSC5D, SSH1, SSH2, SSH3, SSMEM1, SSNA1, SSPOP, SSR1, SSR3, SSR4, SST, SSTR1, SSTR2, SSTR3, SSTR4, SSTR5, SSU72,
SSUH2, SSX2IP, SSX5, ST13, ST14, ST20, ST3GAL1, ST3GAL2, ST3GAL3, ST3GAL4, ST3GAL5, ST3GAL6, ST6GAL1, ST6GAL2, ST6GALNAC1, ST6GALNAC2, ST6GALNAC4, ST6GALNAC6, ST7, ST7L, ST8SIA1, ST8SIA2, ST8SIA4, ST8SIA6, STAB1,
STAC, STAC2, STAG1, STAG2, STAG3, STAM, STAM2, STAMBP, STAMBPL1, STAP2, STAR, STARD10, STARD13, STARD3, STARD3NL, STARD4, STARD5, STARD6, STARD7, STARD8, STARD9, STAT1, STAT2, STAT3, STAT5A,
STAT5B, STAT6, STAU2, STBD1, STC2, STEAP1, STEAP1B, STEAP2, STEAP3, STEEP1, STH, STIL, STIM1, STIM2, STIMATE, STIMATE-MUSTN1, STIP1, STK10, STK11, STK11IP, STK16, STK17A, STK17B, STK24, STK25,
STK26, STK3, STK31, STK32A, STK32B, STK32C, STK33, STK35, STK36, STK38L, STK39, STK4, STK40, STKLD1, STMN1, STMN3, STMN4, STMND1, STMP1, STN1, STOM, STOML1, STOML2, STON1, STON2,
STOX1, STOX2, STPG1, STPG2, STPG3, STRA6, STRADA, STRADB, STRAP, STRBP, STRIP1, STRIP2, STRN, STRN3, STRN4, STT3A, STT3B, STUB1, STUM, STX10, STX11, STX12, STX16, STX16-NPEPL1, STX18,
STX1A, STX1B, STX2, STX3, STX4, STX5, STX6, STX8, STXBP1, STXBP2, STXBP3, STXBP4, STXBP5, STXBP5L, STXBP6, STYK1, STYX, STYXL1, SUB1, SUCLA2, SUCLG1, SUCLG2, SUCO, SUDS3, SUFU,
SUGCT, SUGP1, SUGP2, SUGT1, SULF1, SULF2, SULT1A1, SULT1A2, SULT1C2, SULT1C4, SULT2B1, SULT4A1, SULT6B1, SUMF1, SUMF2, SUMO1, SUMO2, SUMO3, SUMO4, SUN1, SUN2, SUN3, SUOX, SUPT16H, SUPT3H,
SUPT4H1, SUPT5H, SUPT6H, SUPT7L, SUPV3L1, SURF1, SURF2, SURF4, SURF6, SUSD1, SUSD2, SUSD3, SUSD4, SUSD5, SUSD6, SUV39H2, SUZ12, SV2A, SV2B, SV2C, SVBP, SVEP1, SVIL, SVIP, SVOP,
SVOPL, SWI5, SWSAP1, SWT1, SYAP1, SYBU, SYCE2, SYCE3, SYCN, SYCP2, SYCP2L, SYDE1, SYDE2, SYF2, SYK, SYMPK, SYN1, SYN2, SYN3, SYNC, SYNCRIP, SYNDIG1, SYNDIG1L, SYNE1, SYNE2,
SYNE3, SYNE4, SYNGAP1, SYNGR1, SYNGR2, SYNGR3, SYNGR4, SYNJ1, SYNJ2, SYNPO, SYNPO2, SYNPO2L, SYNRG, SYP, SYPL1, SYPL2, SYS1, SYS1-DBNDD2, SYT10, SYT11, SYT13, SYT14, SYT15, SYT16, SYT17,
SYT2, SYT3, SYT4, SYT5, SYT6, SYT7, SYT8, SYTL1, SYTL2, SYTL4, SYVN1, SZRD1, SZT2, TAB1, TAB2, TAB3, TAC1, TAC3, TAC4, TACC1, TACC2, TACC3, TACO1, TACR1, TACR2,
TADA1, TADA2B, TADA3, TAF10, TAF11, TAF12, TAF13, TAF15, TAF1A, TAF1B, TAF1D, TAF2, TAF3, TAF4, TAF4B, TAF5, TAF5L, TAF6, TAF6L, TAF7, TAF8, TAF9, TAF9B, TAFA2, TAFA3,
TAFA5, TAFAZZIN, TAGLN, TAGLN2, TAL1, TALDO1, TAMALIN, TAMM41, TANC1, TANC2, TANGO2, TANGO6, TANK, TAOK1, TAOK2, TAOK3, TAP1, TAP2, TAPBP, TAPBPL, TAPT1, TARBP1, TARBP2, TARDBP, TARM1,
TARS1, TARS2, TARS3, TAS1R1, TAS1R3, TAS2R14, TAS2R41, TASOR, TASOR2, TASP1, TATDN1, TATDN2, TATDN3, TAX1BP1, TAX1BP3, TBATA, TBC1D1, TBC1D10A, TBC1D10B, TBC1D10C, TBC1D12, TBC1D13, TBC1D14, TBC1D15, TBC1D16,
TBC1D17, TBC1D19, TBC1D2, TBC1D20, TBC1D21, TBC1D22A, TBC1D22B, TBC1D23, TBC1D24, TBC1D26, TBC1D28, TBC1D2B, TBC1D30, TBC1D31, TBC1D32, TBC1D4, TBC1D5, TBC1D7, TBC1D8, TBC1D8B, TBC1D9, TBC1D9B, TBCA, TBCB, TBCC,
TBCCD1, TBCD, TBCE, TBCEL, TBK1, TBKBP1, TBL1X, TBL1XR1, TBL2, TBL3, TBP, TBPL1, TBR1, TBX1, TBX10, TBX18, TBX19, TBX2, TBX20, TBX21, TBX3, TBX5, TBX6, TBXA2R, TBXAS1,
TC2N, TCAF1, TCAIM, TCAP, TCEA1, TCEA2, TCEA3, TCEAL1, TCEAL3, TCEAL4, TCEAL8, TCEAL9, TCEANC, TCEANC2, TCERG1, TCERG1L, TCF12, TCF19, TCF20, TCF21, TCF23, TCF24, TCF25, TCF3, TCF4,
TCF7, TCF7L1, TCF7L2, TCFL5, TCHP, TCIRG1, TCL1A, TCL1B, TCN2, TCOF1, TCP1, TCP10L, TCP11, TCP11L1, TCP11L2, TCTA, TCTN1, TCTN2, TCTN3, TDG, TDH, TDO2, TDP1, TDP2, TDRD10,
TDRD12, TDRD15, TDRD3, TDRD6, TDRD7, TDRKH, TDRP, TEAD1, TEAD2, TEAD3, TEAD4, TEC, TECPR1, TECPR2, TECR, TEDC1, TEDC2, TEF, TEFM, TEKT2, TEKT3, TEKTIP1, TELO2, TEN1, TENM2,
TENM3, TENM4, TENT2, TENT4A, TENT4B, TENT5A, TENT5B, TENT5C, TEP1, TEPSIN, TERF1, TERF2, TERF2IP, TERT, TES, TESC, TESK1, TESK2, TESMIN, TESPA1, TET1, TET2, TET3, TEX10, TEX11,
TEX13B, TEX14, TEX15, TEX19, TEX2, TEX22, TEX261, TEX30, TEX35, TEX38, TEX44, TEX48, TEX52, TEX54, TEX56P, TEX9, TFAM, TFAP2A, TFAP2E, TFAP4, TFB1M, TFB2M, TFCP2, TFCP2L1, TFDP1,
TFDP2, TFE3, TFEB, TFEC, TFF1, TFF3, TFG, TFIP11, TFPI2, TFPT, TFR2, TFRC, TGDS, TGFA, TGFB1, TGFB1I1, TGFB2, TGFB3, TGFBI, TGFBR1, TGFBR2, TGFBR3L, TGFBRAP1, TGIF1, TGIF2,
TGIF2-RAB5IF, TGM1, TGM2, TGM3, TGM5, TGM7, TGOLN2, TGS1, TH, THADA, THAP1, THAP10, THAP12, THAP2, THAP3, THAP4, THAP5, THAP6, THAP7, THAP8, THAP9, THBD, THBS1, THBS2, THBS3,
THBS4, THEM4, THEM6, THEMIS2, THG1L, THNSL1, THNSL2, THOC1, THOC2, THOC5, THOC6, THOC7, THOP1, THPO, THRA, THRAP3, THRB, THRSP, THSD4, THSD7A, THSD7B, THSD8, THTPA, THUMPD1, THUMPD2,
THUMPD3, THY1, THYN1, TIA1, TIAL1, TIAM1, TIAM2, TICAM1, TICAM2, TICRR, TIE1, TIFA, TIFAB, TIGAR, TIGD1, TIGD2, TIGD3, TIGD4, TIGD5, TIGD6, TIGD7, TIMCC, TIMELESS, TIMM10, TIMM10B,
TIMM13, TIMM17A, TIMM17B, TIMM21, TIMM22, TIMM23B, TIMM29, TIMM44, TIMM50, TIMM8A, TIMM8B, TIMM9, TIMMDC1, TIMP1, TIMP3, TINAGL1, TINCR, TINF2, TIPARP, TIPE2, TIPE3, TIPIN, TIPRL, TIRAP, TJAP1,
TJP1, TJP2, TJP3, TK1, TK2, TKFC, TKT, TKTL1, TLCD1, TLCD2, TLCD3A, TLCD3B, TLCD4, TLCD4-RWDD3, TLCD5, TLDC2, TLE1, TLE2, TLE3, TLE4, TLE5, TLE6, TLE7, TLK1, TLK2,
TLL1, TLL2, TLN1, TLN2, TLNRD1, TLR4, TLR5, TLR9, TLX3, TM2D1, TM2D2, TM2D3, TM4SF19, TM4SF5, TM6SF1, TM6SF2, TM7SF2, TM7SF3, TM9SF1, TM9SF3, TM9SF4, TMA16, TMA7, TMBIM1, TMBIM4,
TMBIM6, TMC2, TMC3, TMC4, TMC5, TMC6, TMC7, TMC8, TMCC1, TMCC2, TMCC3, TMCO1, TMCO4, TMCO6, TMED1, TMED2, TMED3, TMED4, TMED5, TMED7, TMED8, TMED9, TMEFF2, TMEM100, TMEM101,
TMEM105, TMEM106A, TMEM106B, TMEM106C, TMEM107, TMEM11, TMEM115, TMEM116, TMEM117, TMEM119, TMEM120A, TMEM120B, TMEM121, TMEM121B, TMEM123, TMEM125, TMEM126A, TMEM126B, TMEM127, TMEM128, TMEM129, TMEM130, TMEM131, TMEM131L, TMEM132A,
TMEM132B, TMEM132E, TMEM135, TMEM138, TMEM140, TMEM141, TMEM143, TMEM144, TMEM145, TMEM147, TMEM14A, TMEM14B, TMEM14C, TMEM150A, TMEM150C, TMEM151A, TMEM151B, TMEM154, TMEM160, TMEM161A, TMEM161B, TMEM163, TMEM164, TMEM165, TMEM167A,
TMEM167B, TMEM168, TMEM169, TMEM17, TMEM170A, TMEM170B, TMEM174, TMEM175, TMEM176A, TMEM176B, TMEM177, TMEM178A, TMEM178B, TMEM179, TMEM179B, TMEM18, TMEM181, TMEM182, TMEM183A, TMEM184A, TMEM184B, TMEM184C, TMEM185A, TMEM185B, TMEM186,
TMEM187, TMEM190, TMEM191B, TMEM198, TMEM200A, TMEM200B, TMEM200C, TMEM201, TMEM203, TMEM204, TMEM205, TMEM208, TMEM209, TMEM210, TMEM212, TMEM214, TMEM215, TMEM216, TMEM217, TMEM218, TMEM219, TMEM220, TMEM221, TMEM222, TMEM223,
TMEM229A, TMEM229B, TMEM230, TMEM231, TMEM232, TMEM234, TMEM235, TMEM237, TMEM238, TMEM238L, TMEM239, TMEM240, TMEM242, TMEM243, TMEM245, TMEM247, TMEM248, TMEM25, TMEM250, TMEM253, TMEM254, TMEM255A, TMEM255B, TMEM256, TMEM256-PLSCR3,
TMEM258, TMEM259, TMEM26, TMEM260, TMEM263, TMEM265, TMEM266, TMEM267, TMEM268, TMEM270, TMEM271, TMEM272, TMEM273, TMEM275, TMEM278, TMEM33, TMEM35B, TMEM37, TMEM38A, TMEM38B, TMEM39A, TMEM39B, TMEM40, TMEM41A, TMEM42,
TMEM43, TMEM44, TMEM45A, TMEM50A, TMEM50B, TMEM51, TMEM52, TMEM54, TMEM59, TMEM59L, TMEM60, TMEM61, TMEM62, TMEM63A, TMEM63B, TMEM63C, TMEM64, TMEM65, TMEM67, TMEM68, TMEM69, TMEM70, TMEM72, TMEM74, TMEM74B,
TMEM78, TMEM79, TMEM80, TMEM82, TMEM86B, TMEM87A, TMEM87B, TMEM89, TMEM8B, TMEM9, TMEM91, TMEM92, TMEM94, TMEM97, TMEM98, TMEM9B, TMIE, TMIGD3, TMLHE, TMOD1, TMOD3, TMOD4, TMPO, TMPPE, TMPRSS11A,
TMPRSS13, TMPRSS2, TMPRSS3, TMPRSS4, TMPRSS6, TMPRSS9, TMSB10, TMSB15A, TMSB15B, TMSB4X, TMT1B, TMTC1, TMTC2, TMTC3, TMUB1, TMUB2, TMX1, TMX2, TMX3, TMX4, TNC, TNFAIP1, TNFAIP2, TNFAIP3, TNFAIP8,
TNFRSF10A, TNFRSF10B, TNFRSF10C, TNFRSF10D, TNFRSF11B, TNFRSF12A, TNFRSF13C, TNFRSF14, TNFRSF17, TNFRSF18, TNFRSF19, TNFRSF1A, TNFRSF1B, TNFRSF21, TNFRSF25, TNFRSF4, TNFRSF6B, TNFRSF8, TNFRSF9, TNFSF12, TNFSF13, TNFSF13B, TNFSF9, TNIK, TNIP1,
TNIP2, TNK2, TNKS, TNKS2, TNMD, TNN, TNNC2, TNNI1, TNNI2, TNNI3, TNNI3K, TNNT1, TNNT2, TNNT3, TNPO1, TNPO2, TNPO3, TNRC18, TNRC6A, TNRC6B, TNRC6C, TNS1, TNS2, TNS3, TNS4,
TNXB, TOB1, TOB2, TOE1, TOGARAM1, TOGARAM2, TOLLIP, TOM1, TOM1L1, TOM1L2, TOMM20, TOMM20L, TOMM22, TOMM34, TOMM40, TOMM40L, TOMM5, TOMM6, TOMM7, TOMM70, TONSL, TOP1, TOP1MT, TOP2A, TOP2B,
TOP3A, TOP3B, TOP6BL, TOPAZ1, TOPBP1, TOPORS, TOR1A, TOR1AIP1, TOR1AIP2, TOR1B, TOR2A, TOR3A, TOR4A, TOX, TOX3, TP53, TP53BP1, TP53BP2, TP53I11, TP53I13, TP53INP1, TP53INP2, TP53RK, TP53TG5, TP73,
TPBGL, TPCN1, TPCN2, TPD52, TPD52L1, TPD52L2, TPGS1, TPGS2, TPH2, TPI1, TPK1, TPM1, TPM2, TPM3, TPM4, TPMT, TPO, TPP1, TPP2, TPPP3, TPR, TPRA1, TPRG1L, TPRKB, TPRN,
TPSD1, TPSG1, TPST1, TPST2, TPT1, TPX2, TRA2A, TRA2B, TRABD, TRABD2A, TRABD2B, TRADD, TRAF1, TRAF3, TRAF3IP2, TRAF3IP3, TRAF4, TRAF5, TRAF6, TRAF7, TRAFD1, TRAIP, TRAJ32, TRAJ34, TRAJ37,
TRAJ59, TRAJ6, TRAJ7, TRAK1, TRAK2, TRAM1, TRAM2, TRANK1, TRAP1, TRAPPC1, TRAPPC10, TRAPPC11, TRAPPC12, TRAPPC13, TRAPPC14, TRAPPC2, TRAPPC2B, TRAPPC2L, TRAPPC3, TRAPPC4, TRAPPC5, TRAPPC6A, TRAPPC6B, TRAPPC8, TRAPPC9,
TRARG1, TRAV1-1, TRAV1-2, TRAV12-2, TRAV13-1, TRAV25, TRAV3, TRAV38-2DV8, TRAV6, TRAV8-2, TRAV8-4, TRAV8-6, TRBC2, TRBJ1-6, TRBV10-1, TRBV11-1, TRBV11-3, TRBV12-3, TRBV13, TRBV14, TRBV2, TRBV20-1, TRBV20OR9-2, TRBV23-1, TRBV24-1,
TRBV28, TRBV3-1, TRBV4-1, TRBV4-2, TRBV5-1, TRBV5-3, TRBV5-4, TRBV5-5, TRBV5-6, TRBV5-7, TRBV6-2, TRBV6-8, TRBV7-1, TRBV7-3, TRBV7-4, TRBV7-7, TRBV7-9, TRBV9, TRDJ3, TRDMT1, TREH, TREM1, TREML2, TREML4, TRERF1,
TREX1, TREX2, TRGJP1, TRGV1, TRGV2, TRGV3, TRGV4, TRGV5, TRGV8, TRGV9, TRHDE, TRIAP1, TRIB1, TRIB2, TRIB3, TRIM10, TRIM11, TRIM14, TRIM15, TRIM16L, TRIM17, TRIM2, TRIM21, TRIM23, TRIM24,
TRIM25, TRIM26, TRIM27, TRIM28, TRIM29, TRIM3, TRIM32, TRIM33, TRIM35, TRIM36, TRIM37, TRIM39, TRIM4, TRIM40, TRIM41, TRIM44, TRIM45, TRIM46, TRIM47, TRIM5, TRIM52, TRIM56, TRIM58, TRIM59, TRIM6,
TRIM6-TRIM34, TRIM62, TRIM63, TRIM64C, TRIM65, TRIM66, TRIM67, TRIM68, TRIM69, TRIM7, TRIM71, TRIM72, TRIM8, TRIM9, TRIML1, TRIO, TRIOBP, TRIP10, TRIP12, TRIP13, TRIP4, TRIP6, TRIQK, TRIR, TRIT1,
TRMO, TRMT1, TRMT10C, TRMT11, TRMT112, TRMT13, TRMT1L, TRMT2A, TRMT44, TRMT5, TRMT6, TRMT61A, TRMT61B, TRMT9B, TRMU, TRNAU1AP, TRNP1, TRNT1, TRO, TROAP, TRPA1, TRPC1, TRPC3, TRPC4, TRPC4AP,
TRPC6, TRPC7, TRPM2, TRPM3, TRPM4, TRPM5, TRPM6, TRPM7, TRPT1, TRPV2, TRPV3, TRPV4, TRPV6, TRUB2, TSACC, TSC1, TSC2, TSC22D1, TSC22D2, TSC22D3, TSC22D4, TSEN15, TSEN2, TSEN34, TSEN54,
TSFM, TSG101, TSGA10, TSGA10IP, TSHR, TSHZ1, TSHZ2, TSHZ3, TSLIG1, TSLIG2, TSLIG3A, TSLIG3B, TSLIG3C, TSLP, TSN, TSNARE1, TSNAX, TSNAX-DISC1, TSNAXIP1, TSPAN1, TSPAN10, TSPAN11, TSPAN12, TSPAN14, TSPAN15,
TSPAN16, TSPAN17, TSPAN18, TSPAN2, TSPAN3, TSPAN31, TSPAN32, TSPAN33, TSPAN4, TSPAN5, TSPAN7, TSPAN9, TSPEAR, TSPO, TSPO2, TSPOAP1, TSPYL1, TSPYL2, TSPYL4, TSR1, TSR2, TSR3, TSSC4, TSSK1B, TSSK2,
TSSK3, TSSK6, TST, TSTD1, TSTD2, TSTD3P, TTBK1, TTBK2, TTC1, TTC12, TTC13, TTC14, TTC16, TTC17, TTC19, TTC21A, TTC21B, TTC22, TTC23, TTC23L, TTC24, TTC27, TTC29, TTC3, TTC31,
TTC32, TTC33, TTC34, TTC36, TTC38, TTC39A, TTC39B, TTC39C, TTC4, TTC5, TTC6, TTC7A, TTC7B, TTC8, TTC9, TTC9B, TTC9C, TTF1, TTF2, TTI1, TTI2, TTK, TTL, TTLL1, TTLL10,
TTLL11, TTLL12, TTLL3, TTLL4, TTLL5, TTLL6, TTLL7, TTLL9, TTPA, TTPAL, TTYH1, TTYH2, TTYH3, TUB, TUBA1A, TUBA1B, TUBA1C, TUBA4A, TUBA4B, TUBB1, TUBB2A, TUBB2B, TUBB3, TUBB4A, TUBB4B,
TUBD1, TUBE1, TUBG1, TUBG2, TUBGCP2, TUBGCP3, TUBGCP5, TUBGCP6, TUFM, TUFT1, TULP1, TULP2, TULP3, TULP4, TUSC1, TUSC2, TUSC3, TUT1, TUT4, TUT7, TVP23B, TWF1, TWF2, TWIST1, TWNK,
TWSG1, TXLNA, TXLNB, TXLNG, TXN, TXNDC11, TXNDC12, TXNDC15, TXNDC16, TXNDC17, TXNDC2, TXNDC5, TXNDC9, TXNIP, TXNL1, TXNL4A, TXNL4B, TXNRD1, TXNRD2, TYK2, TYMP, TYMS, TYRO3, TYROBP, TYSND1,
TYW1, TYW1B, TYW3, TYW5, TZMP1, U2AF1, U2AF1L4, U2AF2, U2SURP, UACA, UAP1, UAP1L1, UBA1, UBA2, UBA3, UBA5, UBA52, UBA6, UBA7, UBAC1, UBAC2, UBALD1, UBAP1, UBAP1L, UBAP2,
UBAP2L, UBASH3B, UBB, UBC, UBE2A, UBE2B, UBE2C, UBE2D1, UBE2D2, UBE2D3, UBE2D4, UBE2E1, UBE2E2, UBE2E3, UBE2F, UBE2F-SCLY, UBE2G1, UBE2G2, UBE2H, UBE2I, UBE2J1, UBE2J2, UBE2K, UBE2L3, UBE2L5,
UBE2L6, UBE2M, UBE2N, UBE2O, UBE2Q1, UBE2Q2, UBE2QL1, UBE2R2, UBE2T, UBE2U, UBE2V2, UBE2W, UBE2Z, UBE3A, UBE3B, UBE3C, UBE3D, UBE4A, UBE4B, UBFD1, UBIAD1, UBL3, UBL4A, UBL4B, UBL5,
UBL7, UBLCP1, UBN1, UBN2, UBOX5, UBP1, UBQLN1, UBQLN2, UBQLN4, UBQLNL, UBR1, UBR2, UBR3, UBR4, UBR5, UBR7, UBTD1, UBTD2, UBTF, UBXN1, UBXN10, UBXN11, UBXN2A, UBXN2B, UBXN4,
UBXN6, UBXN7, UBXN8, UCHL3, UCHL5, UCK1, UCK2, UCKL1, UCMA, UCN, UCN2, UCN3, UCP1, UCP2, UCP3, UEVLD, UFC1, UFD1, UFL1, UFM1, UFSP1, UFSP2, UGCG, UGDH, UGGT1,
UGGT2, UGP2, UGT1A4, UGT1A5, UGT1A6, UGT2B28, UGT3A2, UGT8, UHMK1, UHRF2, UIMC1, ULBP1, ULBP2, ULBP3, ULK1, ULK2, ULK3, ULK4, UMAD1, UMODL1, UMPS, UNC119, UNC119B, UNC13A, UNC13B,
UNC13D, UNC45A, UNC45B, UNC50, UNC5A, UNC5B, UNC5C, UNC5CL, UNC79, UNC80, UNC93A, UNC93B1, UNCX, UNG, UNK, UNKL, UPB1, UPF1, UPF2, UPF3A, UPF3B, UPK1A, UPK2, UPK3B, UPK3BL1,
UPP1, UPP2, UQCC1, UQCC2, UQCC3, UQCC4, UQCC5, UQCC6, UQCR10, UQCR11, UQCRB, UQCRC1, UQCRC2, UQCRH, UQCRQ, URB1, URB2, URGCP, URI1, UROD, UROS, USB1, USE1, USF1, USF2,
USH1C, USH1G, USHBP1, USO1, USP1, USP10, USP13, USP14, USP15, USP18, USP19, USP2, USP20, USP21, USP22, USP24, USP25, USP27X, USP28, USP3, USP30, USP31, USP32, USP33, USP34,
USP35, USP36, USP37, USP38, USP39, USP4, USP40, USP41P, USP42, USP43, USP45, USP46, USP47, USP48, USP49, USP5, USP51, USP53, USP54, USP6NL, USP7, USP8, USP9X, USPL1, UST,
UTP11, UTP14A, UTP15, UTP18, UTP20, UTP23, UTP25, UTP3, UTP4, UTP6, UTRN, UTS2B, UVSSA, UXS1, UXT, VAC14, VAMP1, VAMP2, VAMP3, VAMP4, VAMP7, VAMP8, VANGL1, VANGL2, VAPA,
VARS1, VARS2, VASH1, VASH2, VASN, VASP, VAT1, VAT1L, VAV1, VAV2, VAV3, VAX1, VAX2, VCAN, VCF1, VCP, VCPIP1, VCPKMT, VDAC1, VDAC2, VDAC3, VDR, VEGFA, VEGFB, VEGFC,
VEGFD, VEPH1, VEZF1, VEZT, VGF, VGLL2, VGLL3, VGLL4, VHL, VIL1, VILL, VIM, VIP, VIPAS39, VIPR1, VIPR2, VIRMA, VKORC1, VLDLR, VMA12, VMA21, VMA22, VMAC, VMP1, VNN3P,
VOPP1, VPS11, VPS13A, VPS13B, VPS13C, VPS13D, VPS16, VPS18, VPS25, VPS26A, VPS26B, VPS26C, VPS28, VPS29, VPS33A, VPS33B, VPS35, VPS35L, VPS36, VPS37C, VPS37D, VPS39, VPS41, VPS45, VPS4A,
VPS4B, VPS50, VPS51, VPS52, VPS53, VPS54, VPS72, VPS8, VPS9D1, VRK1, VRK2, VRK3, VRTN, VSIG1, VSIG10, VSIG10L, VSIG2, VSIR, VSNL1, VSTM2A, VSTM2B, VSTM2L, VSTM4, VSX2, VTA1,
VTI1A, VTI1B, VTN, VWA1, VWA2, VWA3B, VWA5A, VWA5B1, VWA5B2, VWA7, VWA8, VWC2L, VWCE, VWDE, VXN, WAC, WAPL, WARS1, WARS2, WAS, WASF1, WASF2, WASF3, WASHC2A, WASHC2C,
WASHC4, WASHC5, WASL, WBP1, WBP11, WBP1L, WBP2, WBP2NL, WBP4, WDCP, WDFY1, WDFY2, WDFY3, WDFY4, WDHD1, WDPCP, WDR1, WDR11, WDR12, WDR13, WDR17, WDR18, WDR19, WDR20, WDR24,
WDR25, WDR26, WDR27, WDR3, WDR31, WDR33, WDR35, WDR36, WDR37, WDR38, WDR4, WDR41, WDR43, WDR44, WDR45, WDR45B, WDR46, WDR47, WDR48, WDR5, WDR53, WDR54, WDR55, WDR59, WDR6,
WDR62, WDR64, WDR7, WDR70, WDR73, WDR74, WDR75, WDR76, WDR77, WDR81, WDR82, WDR83, WDR83OS, WDR86, WDR87, WDR88, WDR90, WDR91, WDR93, WDR97, WDSUB1, WDTC1, WEE1, WFDC1, WFDC10A,
WFDC3, WFDC6, WFIKKN1, WFS1, WHAMM, WHR1, WHRN, WIF1, WIPF1, WIPF2, WIPF3, WIPI1, WIPI2, WIZ, WNK1, WNK2, WNK4, WNT10A, WNT10B, WNT11, WNT16, WNT2, WNT2B, WNT3, WNT3A,
WNT4, WNT5A, WNT5B, WNT6, WNT7A, WNT7B, WNT8A, WNT9A, WNT9B, WRAP53, WRAP73, WRNIP1, WSB1, WSB2, WSCD1, WSCD2, WT1, WTAP, WTIP, WWC1, WWC2, WWC3, WWOX, WWP1, WWP2,
WWTR1, XAF1, XAGE2, XAGE5, XBP1, XCL2, XIAP, XIRP1, XKR3, XKR4, XKR5, XKR7, XKR8, XKR9, XPA, XPC, XPNPEP1, XPNPEP2, XPNPEP3, XPO1, XPO4, XPO5, XPO6, XPO7, XPOT,
XPR1, XRCC2, XRCC3, XRCC4, XRCC5, XRCC6, XRN2, XRRA1, XTBD1, XXYLT1, XYLB, XYLT1, XYLT2, YAE1, YAF2, YAP1, YARS1, YARS2, YBEY, YBX1, YBX2, YBX3, YDJC, YEATS2, YEATS4,
YES1, YIF1A, YIF1B, YIPF1, YIPF2, YIPF3, YIPF4, YIPF5, YIPF6, YIPF7, YJEFN3, YJU2, YJU2B, YKT6, YLPM1, YME1L1, YOD1, YPEL1, YPEL2, YPEL4, YPEL5, YRDC, YTHDC1, YTHDC2, YTHDF1,
YTHDF2, YTHDF3, YWHAB, YWHAE, YWHAG, YWHAH, YWHAQ, YWHAZ, YY1, YY1AP1, ZAP70, ZAR1L, ZBBX, ZBED11, ZBED3, ZBED4, ZBED5, ZBED6, ZBED8, ZBED8L, ZBP1, ZBTB1, ZBTB10, ZBTB11, ZBTB12,
ZBTB14, ZBTB16, ZBTB17, ZBTB18, ZBTB2, ZBTB20, ZBTB21, ZBTB22, ZBTB25, ZBTB26, ZBTB3, ZBTB32, ZBTB33, ZBTB34, ZBTB35, ZBTB37, ZBTB38, ZBTB4, ZBTB40, ZBTB41, ZBTB42, ZBTB43, ZBTB44, ZBTB45, ZBTB46,
ZBTB47, ZBTB48, ZBTB49, ZBTB5, ZBTB6, ZBTB7A, ZBTB7B, ZBTB7C, ZBTB8A, ZBTB8B, ZBTB9, ZC2HC1A, ZC2HC1C, ZC3H10, ZC3H11A, ZC3H11D, ZC3H12A, ZC3H12C, ZC3H12D, ZC3H13, ZC3H14, ZC3H15, ZC3H18, ZC3H3, ZC3H4,
ZC3H6, ZC3H7A, ZC3H7B, ZC3H8, ZC3HAV1, ZC3HC1, ZC4H2, ZCCHC14, ZCCHC17, ZCCHC18, ZCCHC2, ZCCHC24, ZCCHC3, ZCCHC4, ZCCHC7, ZCCHC8, ZCCHC9, ZCRB1, ZCWPW1, ZCWPW2, ZDBF2, ZDHHC11, ZDHHC11B, ZDHHC12, ZDHHC13,
ZDHHC14, ZDHHC16, ZDHHC17, ZDHHC18, ZDHHC19, ZDHHC2, ZDHHC20, ZDHHC21, ZDHHC22, ZDHHC24, ZDHHC3, ZDHHC4, ZDHHC5, ZDHHC6, ZDHHC7, ZDHHC8, ZEB1, ZEB2, ZER1, ZFAND1, ZFAND2A, ZFAND2B, ZFAND3, ZFAND4, ZFAND5,
ZFAND6, ZFAT, ZFHX2, ZFHX3, ZFHX4, ZFP1, ZFP14, ZFP2, ZFP3, ZFP30, ZFP36, ZFP36L1, ZFP36L2, ZFP37, ZFP41, ZFP42, ZFP62, ZFP69, ZFP69B, ZFP82, ZFP90, ZFP91, ZFP91-CNTF, ZFP92, ZFPL1,
ZFPM1, ZFPM2, ZFR, ZFR2, ZFTA, ZFTRAF1, ZFX, ZFYVE1, ZFYVE16, ZFYVE19, ZFYVE21, ZFYVE26, ZFYVE27, ZFYVE28, ZFYVE9, ZG16B, ZGPAT, ZGRF1, ZHX1, ZHX1-C8orf76, ZHX2, ZHX3, ZIC1, ZIC2, ZIC3,
ZIC5, ZIK1, ZKSCAN1, ZKSCAN2, ZKSCAN3, ZKSCAN4, ZKSCAN5, ZKSCAN8, ZMAT1, ZMAT4, ZMAT5, ZMIZ1, ZMIZ2, ZMPSTE24, ZMYM2, ZMYM3, ZMYM4, ZMYM5, ZMYM6, ZMYND10, ZMYND11, ZMYND12, ZMYND15, ZMYND19, ZMYND8,
ZNF10, ZNF100, ZNF101, ZNF106, ZNF107, ZNF112, ZNF117, ZNF12, ZNF121, ZNF132, ZNF133, ZNF134, ZNF136, ZNF138, ZNF14, ZNF140, ZNF141, ZNF142, ZNF143, ZNF146, ZNF148, ZNF155, ZNF16, ZNF160, ZNF165,
ZNF169, ZNF17, ZNF174, ZNF175, ZNF18, ZNF180, ZNF181, ZNF182, ZNF184, ZNF185, ZNF189, ZNF19, ZNF195, ZNF197, ZNF2, ZNF20, ZNF200, ZNF202, ZNF205, ZNF207, ZNF211, ZNF212, ZNF213, ZNF214, ZNF215,
ZNF217, ZNF219, ZNF22, ZNF221, ZNF222, ZNF224, ZNF225, ZNF226, ZNF227, ZNF23, ZNF230, ZNF232, ZNF233, ZNF234, ZNF235, ZNF236, ZNF239, ZNF24, ZNF248, ZNF25, ZNF250, ZNF251, ZNF253, ZNF254, ZNF256,
ZNF26, ZNF260, ZNF263, ZNF264, ZNF266, ZNF267, ZNF268, ZNF274, ZNF275, ZNF276, ZNF277, ZNF28, ZNF280A, ZNF280B, ZNF280C, ZNF280D, ZNF281, ZNF282, ZNF283, ZNF284, ZNF285, ZNF286A, ZNF286B, ZNF292, ZNF296,
ZNF3, ZNF30, ZNF300, ZNF302, ZNF304, ZNF316, ZNF318, ZNF319, ZNF32, ZNF320, ZNF321P, ZNF324, ZNF324B, ZNF326, ZNF329, ZNF331, ZNF333, ZNF334, ZNF335, ZNF337, ZNF33A, ZNF33B, ZNF34, ZNF341, ZNF343,
ZNF345, ZNF346, ZNF35, ZNF350, ZNF354A, ZNF354B, ZNF354C, ZNF358, ZNF362, ZNF365, ZNF367, ZNF37A, ZNF382, ZNF383, ZNF384, ZNF385A, ZNF385B, ZNF385C, ZNF385D, ZNF391, ZNF394, ZNF395, ZNF397, ZNF398, ZNF404,
ZNF407, ZNF408, ZNF41, ZNF410, ZNF414, ZNF419, ZNF423, ZNF425, ZNF426, ZNF428, ZNF429, ZNF43, ZNF430, ZNF431, ZNF432, ZNF433, ZNF436, ZNF438, ZNF44, ZNF440, ZNF441, ZNF442, ZNF443, ZNF444, ZNF445,
ZNF446, ZNF449, ZNF45, ZNF451, ZNF454, ZNF460, ZNF461, ZNF462, ZNF467, ZNF468, ZNF469, ZNF473, ZNF48, ZNF483, ZNF484, ZNF485, ZNF487, ZNF488, ZNF490, ZNF493, ZNF496, ZNF497, ZNF500, ZNF501, ZNF502,
ZNF503, ZNF506, ZNF507, ZNF511, ZNF511-PRAP1, ZNF512, ZNF513, ZNF514, ZNF516, ZNF517, ZNF518A, ZNF519, ZNF521, ZNF524, ZNF525, ZNF526, ZNF527, ZNF528, ZNF529, ZNF530, ZNF536, ZNF540, ZNF541, ZNF544, ZNF546,
ZNF548, ZNF550, ZNF551, ZNF552, ZNF554, ZNF555, ZNF556, ZNF557, ZNF558, ZNF560, ZNF561, ZNF562, ZNF563, ZNF564, ZNF565, ZNF566, ZNF567, ZNF568, ZNF569, ZNF57, ZNF570, ZNF571, ZNF572, ZNF573, ZNF574,
ZNF576, ZNF579, ZNF580, ZNF581, ZNF582, ZNF583, ZNF584, ZNF585B, ZNF586, ZNF587, ZNF587B, ZNF589, ZNF592, ZNF593, ZNF594, ZNF596, ZNF597, ZNF598, ZNF599, ZNF605, ZNF606, ZNF607, ZNF608, ZNF609, ZNF610,
ZNF611, ZNF613, ZNF614, ZNF615, ZNF616, ZNF618, ZNF619, ZNF620, ZNF621, ZNF622, ZNF623, ZNF624, ZNF625, ZNF625-ZNF20, ZNF627, ZNF628, ZNF629, ZNF638, ZNF639, ZNF641, ZNF644, ZNF646, ZNF648, ZNF649, ZNF652,
ZNF653, ZNF654, ZNF655, ZNF662, ZNF664, ZNF667, ZNF668, ZNF669, ZNF670, ZNF670-ZNF695, ZNF672, ZNF674, ZNF675, ZNF678, ZNF680, ZNF682, ZNF683, ZNF684, ZNF687, ZNF688, ZNF689, ZNF691, ZNF692, ZNF695, ZNF696,
ZNF697, ZNF699, ZNF7, ZNF70, ZNF700, ZNF703, ZNF704, ZNF706, ZNF707, ZNF708, ZNF709, ZNF71, ZNF710, ZNF711, ZNF713, ZNF714, ZNF716, ZNF717, ZNF718, ZNF721, ZNF724, ZNF726, ZNF730, ZNF736, ZNF738,
ZNF74, ZNF740, ZNF746, ZNF749, ZNF750, ZNF75A, ZNF75D, ZNF76, ZNF761, ZNF764, ZNF765, ZNF766, ZNF768, ZNF77, ZNF770, ZNF771, ZNF774, ZNF775, ZNF776, ZNF777, ZNF778, ZNF780A, ZNF780B, ZNF781, ZNF782,
ZNF783, ZNF784, ZNF785, ZNF786, ZNF789, ZNF79, ZNF790, ZNF791, ZNF792, ZNF793, ZNF799, ZNF8, ZNF800, ZNF804B, ZNF805, ZNF808, ZNF81, ZNF816, ZNF821, ZNF823, ZNF827, ZNF829, ZNF83, ZNF830, ZNF831,
ZNF835, ZNF836, ZNF837, ZNF839, ZNF84, ZNF843, ZNF845, ZNF846, ZNF85, ZNF850, ZNF860, ZNF862, ZNF865, ZNF875, ZNF878, ZNF879, ZNF880, ZNF888, ZNF891, ZNF90, ZNF91, ZNF92, ZNF93, ZNFX1, ZNG1B,
ZNG1C, ZNG1E, ZNHIT1, ZNHIT2, ZNHIT3, ZNHIT6, ZNRD2, ZNRF1, ZNRF2, ZNRF3, ZNRF4, ZP1, ZP3, ZPBP, ZPBP2, ZPR1, ZRANB2, ZRANB3, ZRSR2, ZSCAN10, ZSCAN12, ZSCAN16, ZSCAN2, ZSCAN20, ZSCAN21,
ZSCAN22, ZSCAN23, ZSCAN25, ZSCAN26, ZSCAN29, ZSCAN30, ZSCAN31, ZSCAN32, ZSCAN5A, ZSCAN5C, ZSCAN9, ZSWIM1, ZSWIM2, ZSWIM3, ZSWIM4, ZSWIM5, ZSWIM6, ZSWIM7, ZSWIM8, ZSWIM9, ZUP1, ZW10, ZWILCH, ZWINT, ZXDA,
ZXDC, ZYG11B, ZYX, ZZEF1, ZZZ3
